# positive regulation of microvillus assembly

Organism: Sus scrofa
Source: Gene Ontology annotations
Aspect: biological process
Evidence codes: IEA electronic annotation

Any process that activates or increases the frequency, rate or extent of microvillus assembly.

Genes annotated directly: involved in, IEA (5):
- RAP2A (RAP2A, member of RAS oncogene family)
- RAPGEF2 (Rap guanine nucleotide exchange factor 2)
- RAPGEF6 (Rap guanine nucleotide exchange factor 6)
- STK26 (serine/threonine kinase 26)
- TNIK (TRAF2 and NCK interacting kinase)

Identifier: GO:1903698
Synonyms: up regulation of microvillus assembly; up-regulation of microvillus assembly; upregulation of microvillus assembly
Parent terms: is a regulation of microvillus assembly; is a positive regulation of plasma membrane bounded cell projection assembly
Regulates: positively regulates microvillus assembly
